Organism: Danio rerio
Source: FishEnrichr library GO Biological Process GeneRIF Predicted zscore
Set type: genes predicted for the term from their co-expression with genes already linked to it

Genes (86):
ajuba, akt2, alcamb, arf1, arhgap1, ascl1a, ascl1b, atp2a1, carm1, cdh2, cdkn1ca, cemip2, col18a1a, col2a1b, col4a5, col4a6, dbx1b, dcaf7, dla, dlc, dld, en2a, epha4a, evx2, ewsr1a,
fezf2, foxa2, fus, fzd7a, gar1, gbx2, gli2b, gpc4, gsk3ba, her8a, hoxd4a, igf2bp1, irx4a, isl2a, jam3b, kdm2aa, lamb1a, mdka, meis3, mylpfa, naca, neurog1, nkx6-1, nkx6-2, nog1,
notch3, nr2f1a, nr2f2, olig4, otpa, otpb, otx2b, paics, panx1a, pax6a, pax6b, pcdh18b, pitx3, prpf8, rab11a, rax, rpl36, sae1, sec31a, selenoh, six3b, smarca4a, smo, sox2, sp9,
tfap2a, tnnt3a, top2b, ube2ia, vangl2, vsx1, vsx2, wls, yap1, ybx1, zeb1b

Gene list: double-strand break repair via nonhomologous end joining (GO:0006303)
